# positive regulation of bleb assembly

Organism: Rattus norvegicus
Source: Gene Ontology annotations
Aspect: biological process
Evidence codes: ISO sequence orthology

Any process that activates or increases the frequency, rate or extent of bleb assembly.

Genes annotated directly (2):
- Anln (anillin, actin binding protein): involved in, ISO
- P2rx7 (purinergic receptor P2X 7): involved in, ISO

Identifier: GO:1904172
Synonyms: positive regulation of cell blebbing; up regulation of bleb assembly; up regulation of cell blebbing; up-regulation of bleb assembly; up-regulation of cell blebbing; upregulation of bleb assembly
Parent terms: is a positive regulation of plasma membrane bounded cell projection assembly; is a regulation of bleb assembly
Regulates: positively regulates bleb assembly
